Organism: Homo sapiens
Source: miEAA, miRPathDB GO Biological process mature

microRNAs (2):
hsa-miR-223-3p, hsa-miR-29b-1-5p

microRNA set: interleukin-21-mediated signaling pathway
